Kinase: MARK2 (microtubule affinity regulating kinase 2)
Species: Homo sapiens
Database: KEA3, Cheng.KSIN library
Content: kinase-substrate interactions compiled by Cheng and colleagues

Substrates (23):
- UTRN (utrophin)
- SP140L (SP140 like nuclear body protein)
- ZNF213 (zinc finger protein 213)
- CA5B (carbonic anhydrase 5B)
- ARHGEF2 (Rho/Rac guanine nucleotide exchange factor 2)
- CREB1 (cAMP responsive element binding protein 1)
- PARD3 (par-3 family cell polarity regulator)
- HDAC5 (histone deacetylase 5)
- HDAC7 (histone deacetylase 7)
- WDR45B (WD repeat domain 45B)
- LZTS1 (leucine zipper tumor suppressor 1)
- BAIAP2 (BAR/IMD domain containing adaptor protein 2)
- RAB11FIP2 (RAB11 family interacting protein 2)
- MIS18BP1 (MIS18 binding protein 1)
- EIF2S1 (eukaryotic translation initiation factor 2 subunit alpha)
- MAPT (microtubule associated protein tau)
- TXN (thioredoxin)
- ZNF565 (zinc finger protein 565)
- MYRF (myelin regulatory factor)
- ZNF746 (zinc finger protein 746)
- HDAC4 (histone deacetylase 4)
- BAD (BCL2 associated agonist of cell death)
- VHL (von Hippel-Lindau tumor suppressor)
